inositol diphosphate tetrakisphosphate diphosphatase activity (GO:0052840)
Homo sapiens, miEAA, GO Annotations indirect mature

microRNAs (184):
hsa-miR-100-3p, hsa-miR-106a-5p, hsa-miR-106b-5p, hsa-miR-1179, hsa-miR-1180-5p, hsa-miR-122-5p, hsa-miR-1224-3p, hsa-miR-1233-5p, hsa-miR-1253, hsa-miR-1267, hsa-miR-1279, hsa-miR-129-5p, hsa-miR-1295b-5p, hsa-miR-136-5p, hsa-miR-143-3p, hsa-miR-143-5p, hsa-miR-150-5p, hsa-miR-16-5p, hsa-miR-17-5p, hsa-miR-186-3p, hsa-miR-1912-3p, hsa-miR-192-5p, hsa-miR-197-3p, hsa-miR-200c-5p, hsa-miR-203b-3p,
hsa-miR-204-5p, hsa-miR-20a-5p, hsa-miR-20b-5p, hsa-miR-211-5p, hsa-miR-212-5p, hsa-miR-215-5p, hsa-miR-221-5p, hsa-miR-302a-3p, hsa-miR-302a-5p, hsa-miR-302b-3p, hsa-miR-302c-3p, hsa-miR-302d-3p, hsa-miR-302e, hsa-miR-30c-1-3p, hsa-miR-30c-2-3p, hsa-miR-31-5p, hsa-miR-3135b, hsa-miR-3155a, hsa-miR-3155b, hsa-miR-3170, hsa-miR-3176, hsa-miR-329-3p, hsa-miR-338-5p, hsa-miR-34a-5p, hsa-miR-34c-5p,
hsa-miR-3616-3p, hsa-miR-362-3p, hsa-miR-3622b-5p, hsa-miR-3652, hsa-miR-3664-5p, hsa-miR-367-5p, hsa-miR-371a-5p, hsa-miR-371b-5p, hsa-miR-372-3p, hsa-miR-372-5p, hsa-miR-373-3p, hsa-miR-373-5p, hsa-miR-3922-3p, hsa-miR-3938, hsa-miR-3941, hsa-miR-4282, hsa-miR-4291, hsa-miR-4310, hsa-miR-4312, hsa-miR-4325, hsa-miR-4422, hsa-miR-4423-5p, hsa-miR-4430, hsa-miR-4436b-3p, hsa-miR-4456,
hsa-miR-449a, hsa-miR-449b-5p, hsa-miR-4524a-3p, hsa-miR-4534, hsa-miR-4632-5p, hsa-miR-4639-3p, hsa-miR-4653-3p, hsa-miR-4659a-3p, hsa-miR-4659b-3p, hsa-miR-4699-5p, hsa-miR-4708-5p, hsa-miR-4714-5p, hsa-miR-4753-3p, hsa-miR-4755-5p, hsa-miR-4757-5p, hsa-miR-4768-5p, hsa-miR-4770, hsa-miR-4786-5p, hsa-miR-4797-5p, hsa-miR-484, hsa-miR-493-5p, hsa-miR-5006-3p, hsa-miR-5007-3p, hsa-miR-500b-3p, hsa-miR-504-3p,
hsa-miR-507, hsa-miR-5089-5p, hsa-miR-512-3p, hsa-miR-514a-5p, hsa-miR-5190, hsa-miR-519d-3p, hsa-miR-520a-3p, hsa-miR-520b-3p, hsa-miR-520c-3p, hsa-miR-520d-3p, hsa-miR-520e-3p, hsa-miR-520g-3p, hsa-miR-520h, hsa-miR-526b-3p, hsa-miR-526b-5p, hsa-miR-541-3p, hsa-miR-548e-5p, hsa-miR-550a-3p, hsa-miR-550b-3p, hsa-miR-557, hsa-miR-5587-5p, hsa-miR-5693, hsa-miR-5698, hsa-miR-603, hsa-miR-6088,
hsa-miR-616-5p, hsa-miR-617, hsa-miR-623, hsa-miR-633, hsa-miR-6499-3p, hsa-miR-6501-5p, hsa-miR-6505-3p, hsa-miR-6513-3p, hsa-miR-6514-5p, hsa-miR-654-5p, hsa-miR-6728-3p, hsa-miR-6731-5p, hsa-miR-6734-3p, hsa-miR-6735-5p, hsa-miR-6744-3p, hsa-miR-6747-3p, hsa-miR-6758-3p, hsa-miR-6769a-5p, hsa-miR-6769b-5p, hsa-miR-6778-3p, hsa-miR-6778-5p, hsa-miR-6788-5p, hsa-miR-6794-3p, hsa-miR-6801-5p, hsa-miR-6805-3p,
hsa-miR-6809-3p, hsa-miR-6828-3p, hsa-miR-6832-3p, hsa-miR-6832-5p, hsa-miR-6833-3p, hsa-miR-6835-3p, hsa-miR-6855-5p, hsa-miR-6871-5p, hsa-miR-6873-5p, hsa-miR-6875-3p, hsa-miR-6878-3p, hsa-miR-6878-5p, hsa-miR-6879-5p, hsa-miR-6890-5p, hsa-miR-7106-3p, hsa-miR-7114-3p, hsa-miR-7157-5p, hsa-miR-7158-3p, hsa-miR-744-3p, hsa-miR-766-3p, hsa-miR-767-3p, hsa-miR-7703, hsa-miR-7705, hsa-miR-7843-5p, hsa-miR-7973,
hsa-miR-8055, hsa-miR-8073, hsa-miR-8082, hsa-miR-8085, hsa-miR-8485, hsa-miR-9-3p, hsa-miR-92a-2-5p, hsa-miR-93-5p, hsa-miR-9500
